SIX6 (SIX homeobox 6)
Homo sapiens, ChEA3, GTEx co-expression library

Content: the 300 genes whose expression follows the factor's most closely across GTEx samples

Co-expressed genes (300):
PRL, POU1F1, GPR50-AS1, BAIAP3, IGSF1, MIR7-3HG, LHX3, CHST8, ARHGAP36, ASIC4, LINC01201, NEUROD4, GH1, COL22A1, GPR50, PROP1, MYO15A, POMC, PLD3, HTATSF1, NNAT, ARFGAP1, LHB, RIMBP2, VWA7,
FAM163A, PHF21B, LINC00632, NLRP1, PCSK1N, GHSR, CHGB, BPIFB3, GJB7, GHRHR, INSM1, CGA, SCG5, KSR2, OTOS, ZP1, COL11A2, PTPRN, ZNF10, REC8, CFAP91, ZNF667, GNB3, TGFBR3L, TMEM61,
C21orf58, DRD2, GOLGA2, TP53BP1, GNAS, RTBDN, VWDE, MIAT, RAX2, COG7, CUTA, PAXBP1-AS1, QSOX2, RADX, FSHB, TTC3, COL9A2, LINC01586, CUL7, P4HTM, ZFR2, CITED1, TBX19, EMC10, TRPC3,
EOLA1-DT, CDRT4, MAGED1, FOXO6, TMEM63C, CELF3, CNGA3, IRS4, ZBTB9, CDKN2A, CERK, SYNGAP1, FBXO16, C14orf39, NAALAD2, UNC79, SLC4A8, AGO3, NSG1, ZSCAN1, AHI1, TRHR, FFAR4, DPH1, SMPD4,
IFT27, ARMCX2, P3H3, ALK, SEZ6L2, AMPD2, GCK, CFC1, CFAP47, TPH2, CHD5, PLXNA3, YIPF2, TMEM179, LINC00665, CFAP95, DLK1, CPSF7, CEP126, GOLGA3, TAC4, ATP6V0E2-AS1, SCG2, HFM1, ATP8A2,
RHBDD2, TMEM244, MEG9, VWA5B1, FANCL, C2orf15, COQ8B, DZIP3, PHC1, AP3D1, RIIAD1, TRO, EME2, OR10G3, GNRHR, NCOR2, LINC01257, LINC01776, SGSM2, CSHL1, AVPR1B, TUSC3, LINC02082, MEG3, RTEL1,
CBARP, MAGEF1, GPR61, PTPN23, TSHB, C17orf107, DMRTC1B, HDAC6, LZTR1, PRLHR, RPH3AL, NAT16, ZSWIM8, ABCA7, RTL5, PCDHB1, LINC00269, ABHD16A, PPP1R37, RING1, ALOX12P2, MEAF6, UGT2A1, EFHC1, MIR200CHG,
NELFCD, RASD1, IFT172, BICDL1, RNF224, GAL, TSPYL2, SAMD11, MBTPS1, MDK, MAGED2, AAAS, GPR173, RAB3B, SLC25A14, CCDC24, TENM4, NPTX2, PEG10, EPCIP, CPEB1-AS1, RAB36, CELSR3, FAM227A, CCDC30,
TTC8, B9D1, DNAJC3-DT, EOLA2-DT, DMRTA2, TUB, ZNF23, MELTF-AS1, UGT2A2, MIR503HG, L3MBTL1, NTN5, NUDT14, SPINT2, ARL1, SSTR5, WDR17, ABCC8, VGF, GALR1, PLAGL1, CNPY2, PRR36, CSH1, PTOV1,
MIR1179, BSCL2, LRP2BP, ZMAT1, CALY, MAP6, THAP7, OTOG, AP1G2, CELF6, GJD2, MBD6, LINC00052, GRM6, XRCC1, TCTN1, NPHP4, PACRG, CCDC181, WDR6, EYA1, VEPH1, BEX1, STK33, LMX1A,
GSTO2, SCFD1, NAA40, FSIP2-AS1, IFT80, RIC3, ARF1, UNC13A, GLT8D1, CCR10, SLC22A17, FOCAD, TNRC6A, SSR4, RXRG, CLDN9, ATG13, ETV5, FLVCR1, SLC26A11, CRMP1, HES6, CTBP1, LINC01567, TCTN2,
JAKMIP3, ZNF780B, ZNF540, HOOK2, ZBTB49, JPX, COG6, MIB2, ZRANB2, MAGEL2, ASCL1, SEC13, KCNH8, CES4A, TMEM198, CDK5RAP3, CSTF3, MILIP, BET1, CDK20, C19orf81, SSBP4, NUMBL, ZNF76, PILRB
